Organism: Homo sapiens
Source: Harmonizome dataset Pathway Commons Protein-Protein Interactions
Set type: interacting protein
Association: protein-protein associations from low-throughput or high-throughput protein-protein interaction data
Measurement: association by data aggregation

Genes (9):
TRIM25, MAVS, IFIH1, RIGI, CHUK, RNF135, IKBKB, IKBKG, UBC

Gene list: NLRC5
NLR family, CARD domain containing 5. This gene encodes a member of the caspase recruitment domain-containing NLR family. This gene plays a role in cytokine response and antiviral immunity through its inhibition of NF-kappa-B activation and negative regulation of type I interferon signaling pathways. [provided by RefSeq, Oct 2011] (NCBI Entrez Gene Database, 84166)
Link: http://www.ncbi.nlm.nih.gov/gene/84166
